Organism: Homo sapiens
Source: miEAA, miRPathDB GO Biological process mature

microRNAs (1):
- hsa-miR-433-5p

microRNA set: sulfur amino acid metabolic process
